ZNF148 (zinc finger protein 148)
Homo sapiens, ChEA3 tissue library, endocrine glands

Content: genes co-expressed with the factor in samples of this tissue

Co-expressed genes (300):
SETX, DMXL1, RAPGEF2, MON2, CAPN7, DICER1, HIPK1, PPP6R3, FNDC3A, FER, RANBP2, PIK3R4, HECTD1, GOLGB1, TRIM2, PCM1, LCLAT1, VPS13D, USP34, KMT2C, ATXN1, MAP3K2, PJA2, HECTD4, RAPH1,
RABGAP1, SPTLC3, ZFYVE9, ALMS1, RALGAPA1, BIRC6, CHD6, GLIS3, DENND4C, UBE3A, CLN5, GOLGA4, GFPT1, ARID1B, FAT4, SMAD4, NR3C2, UBR3, FBXL3, BLTP1, PIK3C2A, SEL1L, MTR, KANSL1, ZNF782,
WDR7, TOGARAM1, ZC3H12C, DOCK1, TASOR, SYNE2, MYO9A, RALGAPA2, SHPRH, BCL2, SACK1B, SCAF8, USP9X, NFIA, COG5, SLC5A3, CPLANE1, SETBP1, TASP1, SCAF11, NIPBL, TBL1XR1, MED13L, WDR72, SNTB2,
PRTG, KDM4C, DNAJC3, TASOR2, LPGAT1, PIAS1, ZNF507, CRYBG3, SPG11, TCF20, CFAP69, SMAD2, ZNF132, ADGRL2, AHCYL2, PFKFB2, NF1, VPS13C, BPTF, PCLO, ZZZ3, SLC4A4, ADD3, RP11-1264N5.1, UTRN,
MATR3, HOMER1, DYRK1A, NEBL, GTF2I, N4BP2, AFF1, SASH1, TRAPPC10, TRMT9B, HIPK3, MAGI1, NOPCHAP1, HERC1, RYK, AC007000.10, PBRM1, TRRAP, CREBBP, MDN1, ZNF772, CDK13, OMG, RPAP2, IRS1,
SH3RF1, UBN2, LRP6, RP11-476C8.2, CLIP4, AC008072.1, LRP2, PTPN4, PALS1, BMPR1A, PUM2, STXBP5L, DDX10P1, ESYT2, ADGRA3, POLI, IRS4, LRGUK, RIF1, EIF4B, NEK1, DOCK5, TMEM123, CYP51A1P3, ZFP62,
FBXO15, RELCH, ARL5A, WAPL, WDFY3, ZNF471, TSGA10, ZNF510, N4BP2L2, CEP192, GTF3C1, ATE1, SESN3, VPS13A, B4GALNT2, NCOR1, DPY19L2P1, LIFR, BCLAF1, PHIP, EVI5, ITSN2, AC006994.1, EXOC8, FAM204CP,
ZDHHC2, ZBTB20, LRP1B, RPL12P20, DCDC2B, RYR2, MIB1, KIAA1671, ITPR1, UGGT2, AC003989.4, DDHD1, CBX5, TFPI, FBXO25, DNAJC10, ZNF84, SLC26A7, CCDC7, RP11-114N19.5, FNDC3B, CBR4, ZMAT4, SETD2, ELF2,
ABCD3, PATJ, MTMR4, PIKFYVE, MPDZ, KIAA1328, ODF2L, KMT2A, CEP350, MAP3K4, SLC20A2, AC124312.1, SNX13, AP000769.1, ARAP2, MECP2, RP11-289A15.1, CDON, RALGAPB, PLA2R1, ZMYM4, MIA3, RP11-420K10.1, SFT2D2, ERVW-1,
ZNF644, KLHL8, ZNF407, RP11-528A10.2, SON, COG3, DOP1A, AKAP11, DNAH7, MAGI3, SCUBE3, SMG1P3, LRIG1, ZNF804B, RABGAP1L, BAZ2B, RP11-124L9.2, ATRN, HUWE1, ELMO1, BMP8B, NR2C2, DYNC1H1, CDK14, SLA,
RP11-1J11.1, SP3, AL356053.1, TMED8, FCHO2, LRP8, INO80D, MYCBP2, CTNND1, CEP70, DNAH6, ZNF91, CNOT1, FAM8A1, BRWD3, PARM1, PTPN13, ARHGEF34P, AP000857.2, CFLAR, KLHL9, TLK2, NNT, CDKL2, PRMT9,
ERCC6, TSHR, RBM12B, PCMTD1, SMG1, TMEM232, HSD17B4, PHF3, ZNF678, EPB41L5, NCOA2, MRTFB, ATP1B1P1, COL4A5, RP11-73M18.11, CTD-2339M3.1, MTCH1, RNF169, EIF4G3, KDM3B, HTR1DP1, GLUL, ZSCAN30, DDX17, RPS26P21
